HP_DELAYED_MYELINATION
Homo sapiens, MSigDB 2026.2.Hs, Human Phenotype Ontology

Delayed myelination. Delayed myelination. [https://orcid.org/0000-0001-5208-3432]

Exact source: HP:0012448

Members (316):
SCN1A, IER3IP1, YME1L1, TRA2B, NCDN, IREB2, PKDCC, KDM6B, MRPS22, EXOSC1, KDM1A, GRIK2, EP300, ALG13, TMEM63B, NTRK2, PURA, ALDH3A2, SIK1, PPP3CA, DNM1L, MMADHC, PIGQ, POU3F3, GEMIN4,
NEUROD2, UGGT1, TKFC, HIKESHI, TMEM163, MADD, FLCN, ALG12, DHFR, SETD1A, UBE3A, PSAT1, ARNT2, TRAPPC2L, GRIN1, KCNQ2, SYT1, AIFM1, GRM7, CREBBP, SLC12A5, ARF1, TRMT5, SNAPIN, UGDH,
ALDH5A1, SATB2, TRMT10A, NRCAM, PIGA, PMM2, FANCB, CDKL5, SLC6A1, DOHH, SHANK3, MTRR, POLR3B, EARS2, PPIL1, ZFX, ZC4H2, GTF2H5, TIMM22, FCSK, IDH1, RNF13, STXBP1, CLPB, NRROS,
ACTL6B, PPP2R5C, FOCAD, INTS11, FRMD5, CDK19, CILK1, KCNT1, RAP1GDS1, ZNF335, NGLY1, AP3D1, PAK1, FH, CCT3, FANCL, TPR, TNR, SMG9, FAM177A1, ADAMTSL1, CLCN7, PHACTR1, PIGP, LMX1B,
ALG14, ATXN7L3, RNASEH2C, TRNT1, NACC1, SPOUT1, ALDH7A1, TBC1D24, CACNA1I, SCN2A, RHOBTB2, TRIM8, POGZ, TAF2, UNC13A, STAMBP, AFG2A, DCX, ALG2, DHX30, CRELD1, JKAMP, SLC25A1, PPP2CA, COG7,
CYB5R3, RNU7-1, PIBF1, KCNN2, SLC6A8, PNPT1, AHDC1, ALG11, HACE1, HCFC1, GLYCTK, ALG9, IFIH1, COPB2, DPM1, CLTC, ASXL1, SLC13A5, MDGA2, IDH2, LIPT1, TMEM106B, POLR2A, LGI1, ATP6AP2,
FOXP1, RBM8A, FRMPD4, KMT2E, EZH2, VPS33A, SCN1B, RERE, ASH1L, SPTBN1, MMUT, GABRG2, ITGAV, CLCN3, DMXL2, WARS1, D2HGDH, HIVEP2, HS2ST1, H4C5, PLAA, ALDH6A1, NUP133, CYB5A, NARS1,
CLP1, NUP188, EIF2AK2, GNB2, LIPT2, FBXL4, KCNH5, PRMT7, ACY1, MTHFS, HMBS, GFM1, GATAD2B, ATP1A3, FZR1, ARX, RAB11B, PNKP, PRPS1, MLYCD, ATP9A, SEPSECS, MPV17, RMND1, SLC19A1,
BAIAP2, ARID1B, GNAO1, ADARB1, HNRNPU, RAB3GAP1, TNPO2, KDM2B, FAR1, KCNA1, ADAT3, ELOVL4, AHCY, GNB1, MAN2B1, CUL3, NEDD4L, BCS1L, DDX6, PTBP1, GMNN, TMEM63A, C18orf32, TGFB1, NR2F1,
NMNAT1, PRUNE1, ZNF148, SLC1A2, SLC35A2, CLTCL1, RAI1, FOXRED1, CHAMP1, PLPBP, FDXR, PPP2R1A, PPP1R15B, PHGDH, SIN3A, SCO2, YY1, RNU4-2, COX7B, CTNNB1, CARS1, NAE1, NIPBL, PIGU, ZMIZ1,
HNRNPC, MORC2, BRAT1, TMEM240, TXN2, EXOSC2, ASNS, GLS, CACNA1E, CASK, CNOT3, KCNC2, SLC16A2, CLCN4, GTPBP2, INPP4A, WWOX, SLC1A4, PIGV, AARS1, SLC32A1, FOXG1, TBCE, PIGS, SLC35B2,
ISCA1, WDR83OS, MDH2, PIGN, UFC1, PGAP1, VPS11, KIDINS220, COG3, CDC40, BMP4, SMPD1, TMEM147, ERCC6, KIF5A, YRDC, PLCB1, GOLGA2, ELFN1, MED17, RBSN, WARS2, TRRAP, DHX37, NADK2,
COG5, PEX7, RFX7, ITPA, FBXO28, OCA2, TAF13, SLC25A22, ZNF526, UBA5, GET4, SLC2A1, EXOC8, UPB1, MED16, MSL2
